dTMP catabolic process
Sus scrofa, Gene Ontology annotations

The chemical reactions and pathways resulting in the breakdown of dTMP, deoxyribosylthymine monophosphate.

Identifier: GO:0046074
Synonyms: dTMP breakdown; dTMP catabolism; dTMP degradation
Parent terms: is a pyrimidine deoxyribonucleoside monophosphate catabolic process; is a pyrimidine deoxyribonucleotide catabolic process; is a dTMP metabolic process
Aspect: biological process
Evidence codes: IEA electronic annotation

Genes annotated directly (3):
- NT5C (5', 3'-nucleotidase, cytosolic): involved in, IEA
- NT5M (5',3'-nucleotidase, mitochondrial): involved in, IEA
- UPP2 (uridine phosphorylase 2): involved in, IEA
